# pyrimidine ribonucleosides salvage III

Organism: Saccharomyces cerevisiae
Source: YeastCyc, ConsensusPathDB

Genes (2):
- URH1 (trifunctional uridine nucleosidase/nicotinamide riboside hydrolase/nicotinic acid riboside hydrolase)
- FCY1 (cytosine deaminase)
